Transcription factor: GCM1 (GCM transcription factor 1)
Species: Homo sapiens
Database: ChEA3 tissue library, muscle
Content: genes co-expressed with the factor in samples of this tissue

Co-expressed genes (300):
EMX2, KLLN, AC008686.1, CELF5, NEK8, NIFKP4, HES7, AC004386.4, RP11-628J14.1, TMEM107, CCAR1, BCDIN3D, CTC1, RP11-701H24.9, TMC5, LRRC37A9P, DLX6, CSKMT, RBMX, RPL21, ABCB5, NOP58, UBAP2, PCNX2, NPM1P14,
SLC25A48, RPS2P45, AHSP, SETP5, PDGFA, HPGDS, AC104389.1, GPR35, TUBA5P, GBP1P1, GNL3, DKC1, CTD-3105H18.16, NOP56, SCUBE2, FCGR2A, SCAND3, AC083899.1, H2BC6, PMS2P7, CPA5, POU2F3, RP11-43P5.1, DBP, RANBP1,
CTD-2554C21.1, LNP1, RP1-34L19.1, ZIC4, CCNL1, CELF4, EIF4A2, ZNF628, SPAG6, RP11-54D18.2, LYPD4, CLDND2, RTL1, H2BC15, VSIG8, LRRC37A, U91328.2, MAGED4, SFTPA1, AC003002.6, H4C15, C19orf44, GYPB, WRAP53, TRO,
AC003002.4, RP11-154D6.2, CYB5D2, TNFRSF13C, CCDC28A-AS1, CFAP210, C12orf57, WBP1, BLTP3A, H2BC7, HMGN1P14, HES1, KLHL35, ZBED8, SNHG33, GPR85, CEP83, C16orf54, HOXA10-HOXA9, CDC5L, SEPTIN7P9, UST, ARHGAP11B, SCUBE1, SYCP3,
HEMGN, RFESD, CCDC134, GRM3, CD3G, TAF1D, AC004980.7, RP1-169K13.3, SOX1, H3C6, RP11-93O17.2, RP11-113I24.1, MFSD8, AD000671.6, LRP2BP, METTL14, PMS2P2, SUGP1, RP11-358L22.2, ZNF75A, ELAVL3, H4C9, MTHFD2P1, PROCA1, TTC39C,
RBM14-RBM4, H2BC18, CATIP, IP6K2, SNHG32, LRRC36, PRPF3, MRPL55, CHST5, H4C16, UBTFL11, GDPGP1, COX7C, MYO3B, SIAH3, PKD2L1, ING1, RHD, TBR1, CT55, DNAI7, RP11-638L3.4, H2AC12, SLU7, H1-12P,
C19orf81, P2RY12, ANKRD66, PAQR5, KRT28, ZNF566, SLFN14, RABGGTB, GBA3, ATRIP, RPL7P46, SFI1, AC073055.2, CCNB3, AL358852.1, TSGA13, AP4S1, RBM43P1, MIR9-1HG, GABBR2, MIA-RAB4B, RP11-339F13.2, CDKL1, POP4, DDX39B,
C2CD4B, TRBV30, AC015922.5, YPEL5P3, GSTA7P, RNASEH2B, PUS1, UGT1A9, CYP2D7, SETP7, RPL37AP1, SLC2A7, RP11-795H16.2, RP11-644F5.15, ARIH2OS, SDR42E2, FKBP6, SULT1A1, ABHD17AP4, HMGB3P2, RP11-435I10.5, HBZP1, CHCHD3P3, CH17-39B16.2, RP11-354K4.1,
HNRNPCL4, GYPA, ZNF688, XXBAC-B33L19.15, USF1, PPM1N, RP11-613M5.1, TRAT1, MS4A5, MEP1B, ALDOB, RNF126P1, ZSCAN23, LRRC37A3, RP11-400G3.5, HNRNPA1P12, AC092066.6, SPATA31F1, CGA, RP11-382N13.3, UBTFL9, H2BC8, BOLA1, FAM221B, PCDHB1,
C18orf32, IFITM5, TM4SF4, ALG14, QRICH1, RPS3AP33, PSG11, CALR3, CTD-2245F17.3, NDUFS7, AP001258.5, GFAP, DNAJC17, RP5-874C20.8, CREB3L3, SUMO1P4, VRK3, DMP1, ZNF324B, HNRNPA1P15, CTD-2006C1.10, MYADML, CXCL17, NCF1B, SPTA1,
EEF1E1-BLOC1S5, ABC7-42418200C9.1, C7orf33, METTL15, IL5RA, UGT1A10, EFR3B, CTD-2561J22.3, RP11-305B6.1, SLC15A1, DDX11L16, RHOXF2B, SLC26A4, OPRK1, GSTT4, RP11-290H9.2, ADRB1, RP11-727F15.14, RFPL4AP6, MAGIX, GRK1, PHB2, AGTR2, GFRAL, RP11-473P24.2,
AC255093.1, IWS1, RP11-578F21.2, EML6, GPATCH2, BPIFB1, RP11-540D14.8, KCNMB2, KCNJ1, TRMT10A, CSH1, PGBD4, SLC9B1, PGC, SMIM21, TRIM73, RP11-744K17.8, ZNF285, AC007906.1, RP11-342F17.1, CPB1, OR9Q1, CDC42SE1, SPACA6, ZNF333
